Set: Cervical Intraepithelial Neoplasia
Species: Homo sapiens
Database: Harmonizome dataset HuGE Navigator Gene-Phenotype Associations
Set type: phenotype
Association: gene-phenotype associations by automated GWAS curation
Measurement: genetic association by text-mining

Genes (138):
ACACA, ACACB, ACTN1, ADCY1, ADCY2, AKT3, ALPL, ASH1L, ATM, CCL2, CCR2, CD83, CDC42, CDK4, CDKN2A, CFB, CFI, CGN, CIITA, CLCN7, CLDN10, CSNK2A1, CSNK2A2, CTNNA3, CTSS,
CYP1A1, CYP2E1, DDX1, DNMT3B, EGF, EGFR, EPB41L2, EPB41L3, ERBB2, ERCC1, ERCC2, ERCC5, EXO1, EXOC4, FAS, FASLG, FCGR2A, FHIT, FPR3, GNAQ, GRB2, GRM1, GRM5, GSTM1, GSTT1,
HFE, HLA-A, HLA-B, HLA-DOB, HLA-DPB1, HLA-DQA1, HLA-DQA2, HLA-DQB1, HLA-DRA, HLA-DRB1, HLA-G, HTR2A, IFNG, IL10, IL12B, IL15, IL1A, IL1B, IL1RN, IL6, ITGB2, ITPR1, ITPR2, ITPR3, JAM3,
KIR2DL1, KIR2DL2, KIR2DL3, KIR2DL4, KIR2DS4, KIR3DL1, KIR3DL2, KIR3DL3, KLRC2, MAGI1, MAGI2, MAGI3, MAP2K5, MBL2, MCAT, MDM2, MGMT, MMP1, MMP2, MTHFR, MTR, MTRR, MYH13, MYH7B, NELFE,
NFYC, OLAH, PARD6G, PATJ, PDGFC, PDGFD, PIGK, PIGN, PLCB1, PLCB4, PLG, PPP2R2B, PRDX3, PRKCA, PRKCE, PRKCH, PRKCQ, PRKG1, QDPR, REV1, RPS19, SDCCAG8, SELP, SOD2, SOS2,
SPP1, TAP1, TAP2, TGFB1, TJP2, TMC6, TMC8, TNF, TP53, TP73, VEGFA, XRCC1, XRCC3
